Organism: Homo sapiens
Source: ChEA3 tissue library, ovary
Content: genes co-expressed with the factor in samples of this tissue

Co-expressed genes (300):
IFIT6P OR2T11 HLFP1 TAAR3P SIGLEC30P RP11-618I10.4 ARL6IP1P2 RP11-618N24.1 RPL32P35 RP11-790I12.6 RP11-38O14.5 MAPK6P2 GRHL3 FRG2LP AC019178.2 IL3 UGT1A12P RP11-571M6.15 SETP6 FGGY CFL1P5 RP11-151H2.3 RP11-545G3.2 RP11-697H10.1 AC013429.5
RP11-35N6.6 CIROZ MTND5P2 RP11-680L20.1 RPL17P17 RP11-476C8.2 SMYD1 FCN3 GPR52 TUBB8P6 RP11-532F6.2 AC002069.5 AC018463.4 FAM90A11 METTL15P1 RP11-472I20.6 G6PC2 ADAM3A AC016582.2 ZNF596 RP11-429A20.2 CTA-246H3.8 RBM22P13 MRPL57P8 BOLL
RPL7P35 ACOD1 AC009967.3 CH17-53B9.2 CTC-359D24.3 CPHL1P TEX29 RP11-488C13.1 EIF5AP4 RP11-404G16.2 U47924.6 COX20 KRT18P9 ST13P2 FAM227B TBC1D13 PHB1P2 GJB7 NHP2P1 PKD1L2 ZNF583 PRR18 PHB1P7 PLA2G4B RP11-10A2.1
RP11-325E5.4 HMGN1P14 RP11-345P4.6 KRT18P15 RP11-346C16.1 CECR2 CLVS1 FYTTD1P1 ERICH5 APOC4 LRRFIP1P1 IVL AC005477.1 LRRC63 RPL5P5 GLT1D1 CARD14 OR6J1 GEMIN2 UBE2D3P1 SAR1AP1 RP5-1000K24.2 SKP1P1 C3orf22 LRRC46
MTND4P16 GPR37 RP11-324H7.1 NEK2P4 TUBG2 TNPO1P1 BIVM-ERCC5 TPT1P5 RPS4XP8 NEUROD6 MAPK6P4 RP11-1221G12.2 UBXN8 AC004953.1 AGGF1P1 MYL6BP1 SLC35D4 SLCO1B7 RPSAP21 LDHAL6A PCYOX1L ILDR2 KLHL7 CTD-2104P17.1 GSC
DUSP7 MTATP8P1 PLD5 AMDHD1 GOLGA6L5P RPL7AP34 AKAP7 CAPN3 SLC41A2 DRD1 FLJ42102 BOLA2P2 DCAF8L1 YWHAQP5 DNAAF4 KRT18P36 NME2P1 MT1B DNAJC30 TMEM220 FAM174B THEM4 HSCB AC062016.3 ENOX1
CSRNP3 SRARP RP11-114M5.1 MS4A4E ANKRD7 FTOP1 SLC17A2 TRGC1 MTFR2 FRG1JP NAT2 VSIG1 AC073551.1 CEP19 CACNA2D4 MTND4P26 GOT2P3 ZNF646 GOT2P2 PHACTR2P1 PA2G4P1 GLULP3 ABCG5 TMEM161B CCND2P1
VEZF1P1 LDHAP5 GS1-21A4.2 STAT4 ENOSF1 C1GALT1 CKMT2 RP1-164F3.8 HLA-DRB7 USP17L10 AKAP1 SAA4 ITIH2 XXBAC-BPG116M5.17 ADAMTS7P4 RP11-320L11.2 FBP1 TRIM6 RNF223 RP11-810P12.1 FCRL5 DMGDH COX6B1P3 SIRT5 RP5-1063M23.3
AKR1C4 UROC1 GOLGA8IP VPS26B CCL14 GADD45G RPL18P10 NABP1 RP11-110J1.2 MTCO3P13 CTC-451P13.1 RP1-152L7.5 MINAR2 CNN2P1 RP11-318A15.7 SLC60A2P1 ZFAT NCAPGP1 RP4-635E18.9 SGSM1 TXNDC15 PRR34 CFL1P3 RPL21P122 CTD-2623N2.3
DHX37 FETUB CRIP3 TUBE1 GOT2 PRPF18 GOLGA8S EIF2S2P2 HABP2 NEIL1 CMTR1 HAO2 CPB2 AGXT2 NFX1 FAM20A RP3-472M2.2 C2orf72 ENO1P4 ATP6V0A1 RP11-308D16.2 ATE1OSP ADM2 RCBTB2 RPTN
LAG3 RP11-58E21.1 FAM47E-STBD1 AC004386.4 GRM8 DLL4 COX6B1P4 SUPT7L TSC1 RP11-423H2.1 MIXL1 AL358113.1 DIPK2B HSD17B13 ZNF2 ABHD14A-ACY1 GRAMD4P8 SLC26A8 SCML1 PAAF1 EHBP1 RASA4DP OXNAD1 PIPOX DLGAP2
TEX101 WNT2 QTRT2 PTTG3P SAXO6 SPINK9 OPA3 RP11-460N20.7 HBD CD48 APOM THOC3 UBE4A GLUD2 C3orf85 HSD11B1L HOXB13 AC096949.1 SETMAR DYNLT2B ZNF324B TBCK RNF115 FAM184B GATM

Transcription factor: FOXI2 (forkhead box I2)
